microRNA set: Highly expressed in Endoderm precursor derived
Species: Rattus norvegicus
Database: miEAA, Cellular miRNAome Highly expressed mature

microRNAs (4):
rno-miR-148a-3p rno-miR-22-3p rno-miR-375-3p rno-miR-92a-3p
